# sensory root of facial nerve

Organism: Danio rerio
Source: Alliance of Genome Resources curated wild-type expression
Aspect: zebrafish anatomy

Genes expressed here (2):
- pcdh17 (protocadherin 17): (Adult, RNA in situ) PMID:25612302
- pcdh19 (protocadherin 19): (Adult, RNA in situ) PMID:25612302

Identifier: ZFA:0000679
Synonyms: sensory roots of facial nerves
Parent terms: is a anatomical entity; is a cranial nerve root; part of medulla oblongata
